CD8-positive, alpha-beta T cell differentiation
Bos taurus, Gene Ontology annotations

The process in which a relatively unspecialized T cell acquires specialized features of a mature CD8-positive, alpha-beta T cell.

Identifier: GO:0043374
Synonyms: CD8-positive, alpha-beta T lymphocyte differentiation; CD8-positive, alpha-beta T-cell differentiation; CD8-positive, alpha-beta T-lymphocyte differentiation
Parent terms: is a CD8-positive, alpha-beta T cell activation; is a alpha-beta T cell differentiation
Child terms with annotated genes: CD8-positive, alpha-beta T cell differentiation involved in immune response (1)
Aspect: biological process
Evidence codes: IBA biological aspect of ancestor

Genes annotated directly (1):
- TNFSF8 (TNF superfamily member 8): involved in, IBA

Further genes annotated to more specific terms (1):
- EOMES (eomesodermin)
